Organism: Saccharomyces cerevisiae S288C
Source: Alliance of Genome Resources disease annotations
Evidence codes: IEA electronic annotation

Associated genes (1):
- SUA5 (threonylcarbamoyladenylate synthase): implicated via orthology, IEA based on YRDC (Hsa)

Disease: Galloway-Mowat syndrome 10
A Galloway-Mowat syndrome characterized by onset of symptoms soon after birth that has material basis in homozygous or compound heterozygous mutation in the YRDC gene on chromosome 1p34.
Identifier: DOID:0061293
Synonyms: GAMOS10; YRDC-RELATED CONDITION
Parent terms: is a autosomal recessive disease; is a Galloway-Mowat syndrome
